# BIOCARTA_EDG1_PATHWAY

Organism: Homo sapiens
Source: MSigDB 2026.2.Hs, BioCarta pathways

Phospholipids as signalling intermediaries. Sphingosine-1-phosphate (S1P) is an example of lipid messengers with both intracellular and extracellular functions. Intracellularly S1P regulates proliferation and survival; extracellularly S1P is a ligand for EDG1 (also known as S1P1). Activation of sphingosine kinase (SPHK), the enzyme that catalyzes the phosphorylation of sphingosine, increases cellular levels of S1P. Inhibitors of SPHK block formation of S1P and inhibit cellular proliferation induced by a variety of factors, including as an example platelet-derived growth factor (PDGF) and PMA. In a study using endothelial cells it was demonstrated that S1P induces activation of alpha-v and B3 integrins via RhoA. S1P also activates Akt via Gi and PI3K. The activated Akt phosphorlyates the Edg1 receptor on threonine 236 leading to the activation of Rac1 and subsequent signals leading to actin assembly, chemotaxis and lamellipodia formation. Edg1 stimulation also leads to the activation of the ERK signaling cascade resulting in anti-apoptotic reversal, proliferation and cell survival.

Members (22):
ADCY1, AKT1, ASAH1, ITGAV, ITGB3, MAPK1, MAPK3, PDGFA, PDGFRA, PIK3CA, PIK3CG, PIK3R1, PLCB1, PRKCA, PRKCB, RAC1, RHOA, S1PR1, SMPD1, SMPD2, SPHK1, SPHKAP
